Gene list: mapk cascade
Species: Homo sapiens
Database: Harmonizome dataset GO Biological Process Annotations 2015
Description: An intracellular protein kinase cascade containing at least a MAPK, a MAPKK and a MAP3K. The cascade can also contain two additional tiers: the upstream MAP4K and the downstream MAP Kinase-activated kinase (MAPKAPK). The kinases in each tier phosphorylate and activate the kinases in the downstream tier to transmit a signal within a cell. (Gene Ontology, GO_0000165)
Link: http://amigo.geneontology.org/amigo/term/GO:0000165
Set type: biological process

Genes (167):
ADORA2B, TRIB1, MED1, RPS6KA2, MAP4K3, CCM2, MAP3K13, MAP3K3, UBA52, ADRA2B, MAP3K10, NRTN, DUSP6, BRAP, NEK1, HRAS, DUSP3, TAOK3, NDST1, MAPK12, MEF2A, MAP2K4, MAPK3, STRADB, MAPK1,
SHC1, FOS, TAB1, MAP3K5, AGT, MAP2K6, RPS6KA3, MAP3K12, RBM4, NRAS, ARHGEF6, MYC, FGF13, MEN1, TAOK1, MAP3K7, DOK5, IQGAP3, PTGER4, RB1CC1, RHBDD3, CCL2, MAPK7, TAB3, MAPK15,
MAP2K3, POU4F2, MAPK9, TGFB1, DUSP4, TAB2, IL31RA, DUSP28, MOS, RET, MAPK8IP2, RASGRP3, ATF1, MINK1, MAPK6, PPP2R5D, MAP2K1, IKBKG, MAP4K2, UBB, HTR2B, PAK3, BRAF, CRKL, TRAF6,
CREB1, SBK2, EGF, INS, SH2D3A, MAPKAPK5, CCL5, TAOK2, AVP, CDC42EP5, CAMKK2, GPS2, MT3, ROR2, TNFRSF19, EPGN, NRG1, CDK1, FGFR1, RPS6KA5, MAPK10, KRAS, MAP2K5, MAP3K15, SMAD1,
NPHS1, OXTR, SETX, YWHAB, RAPGEF2, SOX9, MAPKAPK3, MAP3K14, NLK, SH2D3C, MAPK4, MEF2C, PTK2B, APOA1, NOD1, JUN, NF1, DOK4, CAV1, ATF2, MAPK13, DUSP9, FGFR3, MAPKAPK2, ELK1,
MAP2K2, MAP3K11, IRAK4, RAF1, MAPK11, CRYAB, FGF10, GPS1, MAP3K19, PLVAP, SHANK3, MAPK8, CCL3, DUSP7, DUSP19, MAP3K4, MAP3K8, RPS6KA1, CCR5, DUSP10, MAPK14, UBC, IL1B, RIPK2, TNFSF11,
ITGAV, ITPKB, CCL11, PAK1, NOD2, TNF, SCG2, LRRK2, IRAK2, IRAK1, PPM1L, RPS27A, CTSH, MAP2K7, EGFR, IL18, FGF8
